Organism: Homo sapiens
Source: ChEA3 tissue library, heart
Content: genes co-expressed with the factor in samples of this tissue

Co-expressed genes (299):
UNC45B, PALM2AKAP2, SLC27A6, TRIM55, DENND5A, MTSS1, ZNF436, FRMD4B, MEF2A, RCSD1, EDNRA, MTUS2, STRIP2, MITF, KLHL13, SOBP, LIN9, POPDC1, KCNQ3, PCDH20, LPAR3, ATE1, KIF13A, BCL11A, PLEKHA7,
USP28, SAMTOR, XPO4, SMYD1, ESRRG, TOP2B, CORIN, FZD1, TMEM163, PPP1R14C, B3GALNT1, KCNA4, GPRASP2, MATCAP2, HACD1, AFAP1L1, CNOT11, ABHD18, CAP2, AGO4, LNX2, STK39, CDCA7L, COL21A1, UBA3,
SORBS2, ERBB4, VPS45, UBR7, RNF144A, CCDC141, CEP70, EPM2AIP1, IFNLR1, LRRC10, LZIC, STARD4, SLK, SIPA1L2, ARHGEF9, ZNF704, CACNB2, SH3BGR, RBM24, LANCL1, AGL, PPP1R3B, POPDC3, BMP5, GPRIN3,
MAP10, ZNF367, GPRASP3, STRN, CHN1, EEIG2, VPS36, MPDZ, ANKMY2, METAP1, ATF7IP, UBR1, DENND5B, ITSN2, HLTF, ADGRL3, YPEL1, CAB39L, PRDM11, PJA2, GNPAT, PTPN21, BRINP3, PRLR, PPP1CB,
CTNNA3, TBX20, CSRNP3, PLCL2, RP11-415I12.2, PRDM16, NREP, DNAJC6, CYFIP2, HEY2, CHRM2, SPHKAP, MYOM1, EMILIN2, VPS35, FIGN, PLCXD3, KMT5B, CEP57, FANCL, GAB1, NAB1, MGAT5, ANK2, PTBP2,
HSDL1, CYP39A1, FGF18, PPP2R5C, TBC1D4, QKI, LIN7A, FAM81A, RNPC3, TDRD3, ERMP1, FAM217B, KLF12, PCM1, LNPK, IL17RD, NRK, PWWP3B, PPP2R3A, LTBP1, ZNF302, KTN1, FASTKD1, CELSR1, RCBTB1,
PDGFD, FILIP1, ZNF418, LRATD2, MTMR4, ANLN, ZMYND11, PKN2, FEM1B, WEE1, SETDB2, RIT1, KCTD3, HSF2, MARK1, ZC2HC1A, CTNNB1, GJA3, LRPPRC, DAAM1, HEPH, DZIP3, DCLK2, ALS2, FOLH1,
FGF9, POPDC2, NLGN1, ARPIN, PLXNA4, ILDR2, ZNF285, MAP2K4, SEMA6D, CCDC88A, RNF207, SIKE1, PRSS35, L3MBTL4, CASD1, ZFYVE16, LIX1L, FBXL7, PRND, SPIN1, ATP1B1, ABCD3, PPP1R3C, IARS2, PBK,
SLAIN1, MTARC2, PIK3R1, TARS3, SLF1, ZFP3, PLN, ABI2, RNF150, KATNAL1, MPP7, FMR1, HEATR5B, MAN1A2P1, ANKRD26, HMGCLL1, FRMD5, ALDH3A2, UFL1, RP11-849F2.7, TSC22D2, OIT3, GAS2L3, FAM13C, VPS8,
DENND1B, NPNT, CCDC121, HDAC9, PNMA8A, B4GALNT3, OXR1, TMEM170B, FBH1, PDLIM5, GOLIM4, EXOC2, FXYD6, GABRB2, HFM1, HIPK3, CNOT6, PDIK1L, KIAA1143, RIC8B, INPP4B, GLP1R, ZFX, HAND2, RP11-536P16.5,
NUBPL, TNNT2, FANCE, POF1B, FGF13, NFYC, GJA5, DIXDC1, FNTB, SLC20A2, NUP62CL, SCCPDH, FGF12, PURB, TOMM70, KRABD2, NIPSNAP3A, PSD3, CNTRL, RAB9B, PPP1R9A, MYO18A, PHF10, ZBTB5, PPP2R5A,
STAG1, NAP1L3, CAMK2D, ZNF33A, COG2, PPP1R12B, WDSUB1, MDH1, JAK2, GABRA4, ARMCX1, ZFAND4, HIP1, CRYBG3, BZW2, TMEM245, SNX4, NHLRC3, FSD1L, MIOS, NAV1, SSBP2, TLL1, C2orf68

Transcription factor: ETV1 (ETS variant transcription factor 1)
